positive regulation of TOR signaling
Xenopus tropicalis, Gene Ontology annotations

Any process that activates or increases the frequency, rate or extent of TOR signaling.

Identifier: GO:0032008
Synonyms: positive regulation of target of rapamycin signaling pathway; positive regulation of target of rapamycin signalling pathway; positive regulation of TOR signaling pathway; positive regulation of TOR signalling pathway; up regulation of TOR signaling pathway; up-regulation of TOR signaling pathway
Parent terms: is a regulation of TOR signaling; is a positive regulation of intracellular signal transduction
Regulates: positively regulates TOR signaling
Child terms with annotated genes: positive regulation of TORC1 signaling (22); positive regulation of TORC2 signaling (1)
Aspect: biological process
Evidence codes: IBA biological aspect of ancestor; IEA electronic annotation; ISS sequence or structural similarity

Genes annotated directly (7):
- lamtor3l (late endosomal/lysosomal adaptor, MAPK and MTOR activator 3 like): acts upstream of or within, ISS
- lamtor4 (late endosomal/lysosomal adaptor, MAPK and MTOR activator 4): acts upstream of or within, IEA; ISS | involved in, IBA
- lamtor2 (late endosomal/lysosomal adaptor, MAPK and MTOR activator 2): acts upstream of or within, IEA; ISS | involved in, IBA
- lamtor5 (late endosomal/lysosomal adaptor, MAPK and MTOR activator 5): acts upstream of or within, ISS
- lamtor1 (late endosomal/lysosomal adaptor, MAPK and MTOR activator 1): acts upstream of or within, IEA; ISS
- sec13 (SEC13 homolog, nuclear pore and COPII coat complex component): involved in, IBA
- flcn (folliculin): acts upstream of or within, ISS

Genes annotated directly: acts upstream of or within, IEA (6):
- rragd (Ras related GTP binding D)
- tbk1 (TANK binding kinase 1)
- ikbke (inhibitor of nuclear factor kappa B kinase subunit epsilon)
- wdr24 (WD repeat domain 24)
- rragc (Ras related GTP binding C)
- rraga (Ras-related GTP binding A)

Further genes annotated to more specific terms (12):
- stambpl1 (STAM binding protein like 1)
- seh1l (SEH1 like nucleoporin)
- gpr137c (G protein-coupled receptor 137C)
- gpr137b (G protein-coupled receptor 137B)
- prmt1 (protein arginine methyltransferase 1)
- wdr59 (WD repeat domain 59)
- rheb (Ras homolog, mTORC1 binding)
- otud5 (OTU deubiquitinase 5)
- rhebl1 (RHEB like 1)
- klhl22 (kelch like family member 22)
- mios (missing oocyte, meiosis regulator, homolog)
- wac (WW domain containing adaptor with coiled-coil)
